Organism: Homo sapiens
Source: Harmonizome dataset InterPro Predicted Protein Domain Annotations
Set type: protein domain
Association: protein-protein domain associations by sequence similarity to domain signatures
Measurement: association by computational motif search

Genes (53):
- MTCH1 (mitochondrial carrier 1)
- MTCH2 (mitochondrial carrier 2)
- SLC25A1 (solute carrier family 25 member 1)
- SLC25A10 (solute carrier family 25 member 10)
- SLC25A11 (solute carrier family 25 member 11)
- SLC25A12 (solute carrier family 25 member 12)
- SLC25A13 (solute carrier family 25 member 13)
- SLC25A14 (solute carrier family 25 member 14)
- SLC25A15 (solute carrier family 25 member 15)
- SLC25A16 (solute carrier family 25 member 16)
- SLC25A17 (solute carrier family 25 member 17)
- SLC25A18 (solute carrier family 25 member 18)
- SLC25A19 (solute carrier family 25 member 19)
- SLC25A2 (solute carrier family 25 member 2)
- SLC25A20 (solute carrier family 25 member 20)
- SLC25A21 (solute carrier family 25 member 21)
- SLC25A22 (solute carrier family 25 member 22)
- SLC25A23 (solute carrier family 25 member 23)
- SLC25A24 (solute carrier family 25 member 24)
- SLC25A25 (solute carrier family 25 member 25)
- SLC25A26 (solute carrier family 25 member 26)
- SLC25A27 (solute carrier family 25 member 27)
- SLC25A28 (solute carrier family 25 member 28)
- SLC25A29 (solute carrier family 25 member 29)
- SLC25A3 (solute carrier family 25 member 3)
- SLC25A30 (solute carrier family 25 member 30)
- SLC25A31 (solute carrier family 25 member 31)
- SLC25A32 (solute carrier family 25 member 32)
- SLC25A33 (solute carrier family 25 member 33)
- SLC25A34 (solute carrier family 25 member 34)
- SLC25A35 (solute carrier family 25 member 35)
- SLC25A36 (solute carrier family 25 member 36)
- SLC25A37 (solute carrier family 25 member 37)
- SLC25A38 (solute carrier family 25 member 38)
- SLC25A39 (solute carrier family 25 member 39)
- SLC25A4 (solute carrier family 25 member 4)
- SLC25A40 (solute carrier family 25 member 40)
- SLC25A41 (solute carrier family 25 member 41)
- SLC25A42 (solute carrier family 25 member 42)
- SLC25A43 (solute carrier family 25 member 43)
- SLC25A44 (solute carrier family 25 member 44)
- SLC25A45 (solute carrier family 25 member 45)
- SLC25A46 (solute carrier family 25 member 46)
- SLC25A47 (solute carrier family 25 member 47)
- SLC25A48 (solute carrier family 25 member 48)
- SLC25A5 (solute carrier family 25 member 5)
- SLC25A51 (solute carrier family 25 member 51)
- SLC25A52 (solute carrier family 25 member 52)
- SLC25A53 (solute carrier family 25 member 53)
- SLC25A6 (solute carrier family 25 member 6)
- UCP1 (uncoupling protein 1)
- UCP2 (uncoupling protein 2)
- UCP3 (uncoupling protein 3)

Set: Mitochondrial substrate/solute carrier
Link: https://www.ebi.ac.uk/interpro/entry/IPR018108
